microRNA set: NDUFAF7
Species: Homo sapiens
Database: miEAA, NPInter precursor

microRNAs (3):
- hsa-mir-150
- hsa-mir-216b
- hsa-mir-98
